microRNA set: lysine N-methyltransferase activity
Species: Homo sapiens
Database: miEAA, miRPathDB GO Molecular function mature

microRNAs (11):
hsa-miR-6746-3p hsa-miR-214-3p hsa-miR-6730-3p hsa-miR-27a-3p hsa-miR-346 hsa-miR-186-5p hsa-miR-28-5p hsa-miR-615-3p hsa-miR-5585-3p hsa-miR-3184-5p hsa-miR-708-5p
